Relations of Homo sapiens PARVB in curated interaction databases, through Pathway Commons

PARVB interacts with ARHGEF6 (BIND/HPRD) [PMID 12499396]; CDC5L (IntAct/BioGRID) [PMID 20467437]; CIT (BioGRID) [PMID 31586073]; FERMT3 (BioGRID) [PMID 26344197]; HMGN2 (BioGRID) [PMID 35271311]; HNF4A (BIND) [PMID 14988562]; HNRNPA2B1 (IntAct/BioGRID) [PMID 30021884]; HNRNPL (BioGRID) [PMID 28611215]; ILK (BIND/IntAct/BioGRID/HPRD) [PMID 11402068, 12372433, 15467740, 17353931, 23455922, 26344197 and 5 more]; LIMS1 (IntAct/BioGRID) [PMID 26186194, 28514442, 33961781]; NR2C2 (BioGRID) [PMID 30463901]; PARVA (IntAct/BioGRID) [PMID 26186194, 28514442, 33961781]; PCNT (IntAct) [PMID 35914814]; PFKFB2 (BioGRID) [PMID 26344197]; PRKN (BioGRID) [PMID 35256949]; PSME1 (BioGRID) [PMID 22939629]; RHOF (BioGRID) [PMID 31871319]; RSU1 (IntAct/BioGRID) [PMID 26186194, 28514442, 33961781]; SNW1 (IntAct/BioGRID) [PMID 20467437]; STK4 (IntAct) [PMID 23386615]; STXBP1 (IntAct) [PMID 31413325]; TOP3B (BioGRID) [PMID 35748872].
PARVB is in a complex with ACTN1 (CORUM) [PMID 15159419]; ARHGEF6 (CORUM) [PMID 15897874]; DYSF (CORUM) [PMID 15835269]; ILK (CORUM) [PMID 15897874].